Organism: Homo sapiens
Source: DGIdb

Targets (4):
- CYP1A2 (cytochrome P450 family 1 subfamily A member 2): DTC
- CYP2D6 (cytochrome P450 family 2 subfamily D member 6 (gene/pseudogene)): DTC
- CYP3A4 (cytochrome P450 family 3 subfamily A member 4): DTC
- HSD17B10 (hydroxysteroid 17-beta dehydrogenase 10): DTC

Compound: GRAVEOLINE
